# Cystinuria type B

Organism: Homo sapiens
Source: Orphanet rare diseases and associated genes

Associated genes (1):
- SLC7A9 (solute carrier family 7 member 9): disease-causing germline mutation(s), PMID:21255007

Identifier: ORPHA:93613
Parent terms: is a Cystinuria
